positive regulation of miRNA transcription
Caenorhabditis elegans, Gene Ontology annotations

Any process that activates or increases the frequency, rate or extent of microRNA (miRNA) gene transcription.

Identifier: GO:1902895
Synonyms: positive regulation of microRNA gene transcription; positive regulation of pri-miRNA gene transcription; positive regulation of pri-miRNA transcription by RNA polymerase II; positive regulation of pri-miRNA transcription from RNA polymerase II promoter; positive regulation of primary miRNA gene transcription; up regulation of pri-miRNA transcription from RNA polymerase II promoter
Parent terms: is a positive regulation of DNA-templated transcription; is a regulation of miRNA transcription; is a positive regulation of miRNA metabolic process
Regulates: positively regulates miRNA transcription
Aspect: biological process
Evidence codes: IMP mutant phenotype

Genes annotated directly (3):
- lag-1 (Suppressor of hairless protein homolog): involved in, IMP PMID:20824072
- nob-1 (Homeobox protein nob-1): involved in, IMP PMID:20824072
- pal-1 (Homeobox protein pal-1): involved in, IMP PMID:20824072
